Drugs and their targets in the Therapeutic Target Database (DSigDB)
Organism: Homo sapiens
Each line gives the genes, then the name.

inhibitor of CYP17A1, CYP11B1 -> Abiraterone
inhibitor of CYP17A1, CYP11B1 -> CHEMBL1215732
inhibitor of CYP17A1, CYP11B1 -> 3-(1-ETHYL-3,4-DIHYDRO-NAPHTHALEN-2-YL)-PYRIDINE
inhibitor of CYP17A1, CYP11B1 -> CHEMBL511329
inhibitor of CYP17A1, CYP11B1 -> CHEMBL1214739
inhibitor of CYP17A1, CYP11B1 -> AGN-PC-00E0CI
inhibitor of CYP17A1, CYP11B1 -> 3-(6-ethoxynaphthalen-2-yl)pyridine
inhibitor of CYP17A1, CYP11B1 -> CHEMBL1214737
inhibitor of CYP17A1, CYP11B1 -> CHEMBL1173260
inhibitor of CYP17A1, CYP11B1 -> SureCN4231108
inhibitor of CYP17A1, CYP11B1 -> 6-pyridin-3-ylnaphthalen-2-ol
inhibitor of CYP17A1, CYP11B1 -> CHEMBL1215665
inhibitor of CYP17A1, CYP11B1 -> SureCN4230792
inhibitor of CYP17A1, CYP11B1 -> (4-Pyridylmethylene)indane 8b
inhibitor of CYP17A1, CYP11B1 -> (4-Pyridylmethylene)indane 10a
inhibitor of CYP17A1, CYP11B1 -> CHEMBL1215664
inhibitor of CYP17A1, CYP11B1 -> 3614-50-4
inhibitor of CYP19A1 -> Isolicoflavonol
inhibitor of CYP19A1 -> GARCINONE D
inhibitor of CYP19A1 -> Broussoflavonol F
inhibitor of CYP19A1 -> Gossypetin
inhibitor of CYP19A1 -> CHEMBL495565
inhibitor of CYP19A1; drug s of CYP19A1 -> anastrozole
inhibitor of CYP19A1 -> NSC-356781
inhibitor of CYP19A1 -> formestane
inhibitor of CYP19A1; drug s of CYP19A1 -> letrozole
inhibitor of CYP19A1 -> NSC-369087
inhibitor of CYP19A1 -> isogemichalcone C
inhibitor of CYP19A1 -> Mulberrofuran G
inhibitor of CYP19A1; drug s of CYP19A1 -> testolactone
inhibitor of CYP19A1 -> CHEMBL574960
inhibitor of CYP19A1 -> CHEMBL459502
inhibitor of CYP19A1 -> ROGLETIMIDE
inhibitor of CYP19A1 -> MORACHALCONE A
inhibitor of CYP19A1 -> NSC-131736
inhibitor of CYP19A1 -> Vorozole
inhibitor of CYP19A1 -> Monodictyochromone B
inhibitor of CYP19A1 -> androsta-1,4-diene-3,17-dione
inhibitor of CYP19A1 -> CHEMBL29482
inhibitor of CYP19A1 -> Plomestane
